GO term: mRNA stabilization
Species: Mus musculus
Database: Gene Ontology annotations
Description: Prevention of degradation of mRNA molecules. In the absence of compensating changes in other processes, the slowing of mRNA degradation can result in an overall increase in the population of active mRNA molecules.
Identifier: GO:0048255
Parent terms: is a regulation of mRNA stability; is a RNA stabilization; is a negative regulation of mRNA catabolic process
Child terms with annotated genes: CRD-mediated mRNA stabilization (10); 3'-UTR-mediated mRNA stabilization (18)
Aspect: biological process
Evidence codes: IBA biological aspect of ancestor; IDA direct assay; IEA electronic annotation; IMP mutant phenotype; ISO sequence orthology; ISS sequence or structural similarity

Genes annotated directly (35):
- Zar1 (zygote arrest 1): involved in, IDA PMID:36264786
- Cryz (crystallin, zeta): involved in, IDA PMID:19657324; ISO; IEA
- Rbm46 (RNA binding motif protein 46): acts upstream of or within, IDA PMID:25397698
- Dicer1 (dicer 1, ribonuclease type III): acts upstream of or within, IMP PMID:22844247
- Ikbke (inhibitor of kappaB kinase epsilon): involved in, IMP PMID:21822257
- Cfap161 (cilia and flagella associated protein 161): acts upstream of or within, IMP PMID:34172766
- Srsf1 (serine and arginine-rich splicing factor 1): involved in, IDA PMID:21822258; IMP PMID:21822258
- Prrc2a (proline-rich coiled-coil 2A): involved in, IMP PMID:30514900; IMP PMID:41341849
- Axin2 (axin 2): involved in, ISO
- Rbm10 (RNA binding motif protein 10): involved in, ISO; IEA
- Larp1 (La ribonucleoprotein 1, translational regulator): involved in, IEA; ISS; ISO
- Mettl14 (methyltransferase 14, N6-adenosine-methyltransferase subunit): involved in, IDA (has input Myb; causally upstream of positive regulation of translation; has input Myc; causally upstream of positive regulation of translation) PMID:29290617; IEA; ISO
- Vegfa (vascular endothelial growth factor A): involved in, ISO
- Prrc2b (proline-rich coiled-coil 2B): involved in, IMP PMID:38507412; ISO
- Fus (fused in sarcoma): acts upstream of or within, ISO (occurs in neural stem cell) PMID:27378374
- Meioc (meiosis specific with coiled-coil domain): involved in, IMP PMID:26742488; IBA
- E2f1 (E2F transcription factor 1): involved in, IEA; ISO
- Cirbp (cold inducible RNA binding protein): involved in, ISS; ISO
- Taf15 (TATA-box binding protein associated factor 15): acts upstream of or within, ISO (occurs in neural stem cell) PMID:27378374
- Slc11a1 (solute carrier family 11 (proton-coupled divalent metal ion transporters), member 1): acts upstream of or within, IMP PMID:9009318
- Elavl1 (ELAV like RNA binding protein 1): acts upstream of or within, IMP PMID:14976220; IMP PMID:21613615; ISO PMID:21613615 | involved in, IMP PMID:24394384; IDA PMID:27609837; ISS; ISO
- Apobec1 (apolipoprotein B mRNA editing enzyme, catalytic polypeptide 1): acts upstream of or within, IDA PMID:15480992
- Traf5 (TNF receptor-associated factor 5): involved in, IMP PMID:21822258
- Fbll1 (fibrillarin-like 1): involved in, IMP PMID:39570315
- Mtor (mechanistic target of rapamycin kinase): involved in, ISO
- Noct (nocturnin): involved in, IMP PMID:22073225
- Traf3ip2 (TRAF3 interacting protein 2): involved in, IDA (has input Cxcl1) PMID:17785852; IMP PMID:21822258
- Vip (vasoactive intestinal polypeptide): involved in, ISS
- Qki (quaking, KH domain containing RNA binding): involved in, IDA PMID:32732889; ISO; IEA
- Secisbp2 (SECIS binding protein 2): acts upstream of or within, IMP PMID:27956496
- Rbm24 (RNA binding motif protein 24): involved in, ISS; IBA; IEA; ISO
- Tent5c (terminal nucleotidyltransferase 5C): involved in, IMP PMID:28931820; ISS; IBA; IEA; 1 more
- Ybx2 (Y box protein 2): acts upstream of or within, IMP (occurs in spermatocyte; occurs in testis) PMID:17035640
- Traf2 (TNF receptor-associated factor 2): involved in, IMP PMID:21822258
- Mapkapk2 (MAP kinase-activated protein kinase 2): acts upstream of or within, IMP PMID:11741878

Genes annotated directly: involved in, ISS; IEA; ISO (8):
- Eif4enif1 (eukaryotic translation initiation factor 4E nuclear import factor 1)
- Fam76b (family with sequence similarity 76, member B)
- Gdnf (glial cell line derived neurotrophic factor)
- Hnrnpu (heterogeneous nuclear ribonucleoprotein U)
- Nrde2 (nrde-2 necessary for RNA interference, domain containing)
- Thrap3 (thyroid hormone receptor associated protein 3)
- Ybx1 (Y box protein 1)
- Zc3h14 (zinc finger CCCH type containing 14)

Genes annotated directly: involved in, IBA (4):
- Dnd1 (DND microRNA-mediated repression inhibitor 1)
- Tent5a (terminal nucleotidyltransferase 5A)
- Tent5b (terminal nucleotidyltransferase 5B)
- Tent5d (terminal nucleotidyltransferase 5D)

Further genes annotated to more specific terms (23):
- Adarb2 (adenosine deaminase, RNA-specific, B2)
- Angel2 (angel homolog 2)
- Boll (boule homolog, RNA binding protein)
- Csde1 (cold shock domain containing E1, RNA binding)
- Dazl (deleted in azoospermia-like)
- Dhx9 (DExH-box helicase 9)
- Elavl4 (ELAV like RNA binding protein 4)
- Hnrnpa0 (heterogeneous nuclear ribonucleoprotein A0)
- Hnrnpd (heterogeneous nuclear ribonucleoprotein D)
- Igf2bp1 (insulin-like growth factor 2 mRNA binding protein 1)
- Igf2bp2 (insulin-like growth factor 2 mRNA binding protein 2)
- Igf2bp3 (insulin-like growth factor 2 mRNA binding protein 3)
- L1td1 (LINE-1 type transposase domain containing 1)
- Mir466l (microRNA 466l)
- Myd88 (myeloid differentiation primary response gene 88)
- Nicol1 (NELL2 interacting cell ontogeny regulator 1)
- Paip1 (polyadenylate binding protein-interacting protein 1)
- Rbm38 (RNA binding motif protein 38)
- Rbm47 (RNA binding motif protein 47)
- Syncrip (synaptotagmin binding, cytoplasmic RNA interacting protein)
- Tardbp (TAR DNA binding protein)
- Tirap (toll-interleukin 1 receptor (TIR) domain-containing adaptor protein)
- Zfp36 (zinc finger protein 36)
